Organism: Homo sapiens
Source: Harmonizome dataset GO Molecular Function Annotations 2015
Set type: molecular function

Genes (39):
RPS13, ERAL1, NOL12, RPL5, DDX21, RPL8, NSUN4, RPS9, EMG1, ERI1, RPL37, RPF2, IMP3, UTP23, RPS4X, MRPS17, MRPL20, RPS11, TST, IMP4, UTP25, KDM2B, RPL9, ANG, RPS18,
RPL23A, MTERF4, RPF1, RPS4Y1, SBDS, RPS4Y2, RNASEL, MRPS6, PTCD3, RPL11, MRPL16, CAVIN1, CIRBP, MRPL18

Gene set: rrna binding
Interacting selectively and non-covalently with ribosomal RNA. (Gene Ontology, GO_0019843)
Link: http://amigo.geneontology.org/amigo/term/GO:0019843
